# AT2G28810 (part 3 of 6)

Organism: Arabidopsis thaliana
Source: AGRIS AtRegNet

DAP-seq targets, PMID 27203113, continued:
AT1G55390, AT4G25400, PP2CA, AT1G77290, AT1G30757, VTC5, AT2G20350, HB6, HIR2, AT5G44705, BGAL14, AT2G18193, AT1G66070, AT1G13470, AT3G24150, AT3G06520, AT5G08660, AT5G41130, AT3G15220, AT4G39900, AT1G45332, AT1G26450, AVA-P4, AT4G34800, GT2,
AT5G58160, AN3, AT3G56770, BEN1, AT2G03490, AT1G50330, SP1L2, AT5G17560, AT4G12260, AT1G11170, CYP706A5, AT1G54905, AT5G18460, ROPGEF13, AT1G47360, AT1G23620, AT1G36700, AT3G21650, AT5G59662, ERF12, SULTR1;3, AT5G10455, AT1G30050, CHR17, PBL1,
AT5G05090, AT3G59430, AT5G40155, AT3G33163, AT2G15860, AT4G21216, AT4G33840, AT5G41761, AT1G63740, AMY3, GSTU5, AT1G75920, ABCB18, KAT1, SIGC, AT5G23850, AT3G24840, AT4G22190, NET4A, AT4G25620, AT3G51670, AT4G03565, AT1G26540, 5-FCL, AT5G14480,
AT5G09540, AT1G77090, GSNAP, AT5G04781, NST-K1, AT4G12840, PUB45, RCE1, MAPKKK17, ASF1B, AT1G80690, AT3G59540, AGO6, AT1G35830, AT4G40050, AT3G15860, AT5G21910, SDP1, COL1, MIR407, AT1G35480, PDAT, ALDH2B7, ECIP1, MEE66,
ACBP3, AT1G31690, NAC012, AT2G44760, AT4G05400, PPCK1, AT2G30650, AT1G02681, AT2G15840, AT1G63105, PEX22, AT3G55870, PME38, AT3G03730, AT1G31983, MYB21, AT1G02470, BPC2, AT1G26911, AT1G45040, PMEPCRA, AT4G11655, TRFL8, MTACP-1, AT1G28020,
PAO2, AT4G39280, RBP47C, UBP11, SIAR1, AT5G11130, AT3G45820, AT4G00525, AT5G42677, GA3OX4, AT3G58330, FKF1, AT3G22183, AT1G67050, POLGAMMA1, AT1G20540, AT3G32023, AT4G19410, APS2, AT1G04684, AT1G30190, scpl44, CYP94D2, AT1G78180, AT5G45210,
AT2G03410, AT1G05950, AT2G33796, AT3G01380, AT4G27620, AT3G28650, AT3G05470, AT5G34828, GDCH, AT3G31903, AT3G62070, MYB30, NTRC, SRD2, OEP16-1, ESP1, AT2G01580, AT5G49950, AT3G27980, AT5G50020, SARD1, ZFP4, AT2G34530, AT2G07100, AT1G61105,
AT2G36026, NAC001, AT5G50100, NTRB, AT1G70400, SmD3, LCR37, AT4G13500, AT4G15930, AT5G19960, AT1G36480, AT2G02870, AT3G12981, AT1G04900, AT1G65050, AT5G44250, AT4G37190, HXK2, VPS20.2, ROPGEF3, pPLAIIIbeta, AT1G54430, AT1G30740, AT5G53900, AT5G23280,
AT5G18610, AT5G65320, AT5G15030, AT1G71020, HB-2, AT2G40270, AT1G29025, AT2G20142, AT2G35070, AT1G77930, CYP84A4, AT3G11420, AT2G24560, AT5G42053, AT1G43997, CSTF64, AT4G12065, AT5G53360, AT1G12930, AT2G33510, AT1G30282, mMDH1, AT3G28780, AT2G02205, AT5G58370,
AT1G73390, APR1, CSLB06, AT4G20840, AT4G30600, AT3G10580, TOR1, MSS1, UGT85A2, AT3G60965, AT5G36990, AT5G42965, AT5G50060, AT5G49334, AT5G57035, NAK, JAX1, HSF1, AT2G35200, AT2G22210, AT5G10820, AT1G09740, AT5G06970, AT5G10780, CMPG1,
ARP4A, XI-I, CLPR1, AT5G33315, WRKY51, AT1G49460, AT3G62400, GulLO3, AT1G04171, AT5G66220, YUC3, CYP78A6, AT4G33150, AT1G75360, EMB2795, ARAC9, AT1G43910, KNAT2, AT2G03700, AT1G72600, AT2G19825, AT5G17730, RHM1, ZIP6, AT4G00920,
AT1G66360, ckl12, AT1G50670, AT2G30320, AT5G15360, CLE4, AT1G17350, AT4G30020, AT1G78720, AT2G18480, AT1G50080, AT5G29075, MGT3, AT2G27590, PATL2, AT2G02400, AT5G20260, TSF, AT3G05725, AT5G53780, AT2G23880, HR1, AT2G36835, AT1G03457, AMSH1,
AT5G47928, AT3G03341, AT2G03350, AT3G25910, AT1G68585, AT1G80120, AT1G02228, AT1G70505, AT1G16825, AT5G51300, bZIP43, AT1G69360, FIO1, AT2G24420, AT3G42621, AT5G39245, DGS1, CLUB, AT5G34847, AT1G02150, AT5G12440, AT2G31940, AT5G06180, AT5G42370, AT1G21660,
AT1G38416, ALY2, MES5, AT4G24590, MBD3, AT5G18950, AT2G05441, AT5G52700, AT5G46874, GLIP7, AT2G35920, AT5G63941, AT1G15560, AT4G34500, AT1G15650, DME, AT3G25719, NRT2:1, AT2G17920, WRKY65, FRO8, AT5G48860, AT4G40042, PATL1, PLDDELTA,
AT4G18220, AT3G42570, AT3G61900, AT5G11080, GulLO4, AT5G50130, AT3G19055, AT4G23110, HGL1, NF-YC6, AT1G74458, LD, AT5G60670, AT5G57887, AT5G25625, AT1G46840, AT4G21890, AT5G15254, AT2G45540, RAD51B, AT1G69580, AT1G49610, AT3G43150, AT5G33000, FAP2,
SCRL23, NEK5, AT1G58242, AT1G62330, AT3G30280, AT5G41690, YSL8, AT5G47400, CDT1B, AT3G22415, AT1G33530, AT4G27415, MPK16, AT4G14190, AT2G26690, AT1G28080, AT2G45820, AT3G23690, AT3G58610, VIP4, AT2G25120, AT2G43110, RLP46, CLE9, AT2G21570,
ATE1, PRA1.F4, AT5G20090, KMS2, PUP6, AT4G25835, AT2G25480, NUDT18, AT5G60400, PAM1, AT3G44330, AT5G49440, AT3G22910, FLK, AT1G22630, CDKB2;1, HKT1, AT5G05140, AT3G18430, PBCP, ABCC12, AT1G70870, AT4G29620, SK8, HYR1,
AT1G68340, PLR1, AT3G27825, EIN3, GORK, RABA1d, CKX3, AT4G01460, AT1G60990, AT4G14160, AT5G04460, AT3G47140, MIR396b, AT4G16150, AT5G09225, AT1G36050, AT3G61310, AT5G02430, AT5G11460, AT1G52825, AT2G23690, AT4G12450, TTL4, AT1G59780, AT4G31660,
CER7, AT3G43722, AT5G38980, AT1G42310, AT1G22190, AT5G36190, TET6, AT3G29152, AT5G60160, AT1G53100, AT4G10414, AT5G35100, DEG14, RFC1, HMA2, AT5G53500, LPR2, AT5G06360, SPDS3, AT1G29850, AT1G71691, AT2G10265, AT1G51130, AT5G21100, AT3G18600,
AT5G06805, AT1G01320, AT3G28810, AT5G35688, AT2G28320, AT2G19572, LTI78, AT5G53570, AT1G30960, AT5G42203, AT5G50420, TPPJ, AT1G15640, AT2G24625, AT5G44568, AT3G60110, AT5G01250, AT4G23895, AT5G18190, AT2G36670, AT2G21480, EMB3147, AT1G67700, IGMT2, VIP1,
AT4G37290, AT2G35130, AT5G08630, OTP51, AT4G27510, AT5G46660, AGO3, AT3G25014, AT1G70020, AT1G53060, AT4G24015, AT3G26750, EHD2, AT3G43431, AT2G27730, TIC21, AT2G19130, AT5G14370, ZF14, AT2G32710, LCR2, RR5, NRPB6A, AT1G58248, AT1G67200,
AT1G05920, CPK30, DIR6, AT2G19410, MAG1, PES1, AT3G30737, AT1G79620, AT4G39720, HAF01, AT5G33070, AT3G29420, RLP19, AT3G44230, CSLG3, MIR161, PFK3, AT1G08610, AT1G28135, AtIPCS2, AT4G03460, AT1G32415, PERK15, AT2G02880, AT5G51410,
AT2G12325, GT18, NDPK2, AT5G57126, WRKY22, AT2G30090, AT2G03640, ARR11, CYP87A2, AT1G03050, AT4G16540, AT1G28190, GUT1, AT3G27420, AT2G12945, AT1G17285, AT1G18000, AT1G61350, AT3G04040, AT1G43171, SLK1, AT3G45490, AT4G06533, TCP3, AT1G61255,
NYC1, ATCTH, AT4G13450, VAD1, MEE15, ARD1, AT3G30281, DXR, AT5G42470, TUB8, AT4G22620, LSH10, AT1G68230, EXPA20, AT4G12280, NRPB3, PYR1, AT3G19035, ARL, AT5G60820, AT3G13760, AT3G15670, PI, ARF12, AT5G23920,
AT3G22440, AT3G20015, GSTF10, NTL9, CLE27, AT1G28180, Phox4, RGA1, AT2G39000, GH9C2, AT5G38035, AT1G64142, AT1G35461, ATRBP45C, WRKY71, AT1G21286, AT3G30410, AT1G05894, AT1G55700, AT1G74840, AT5G33393, AT1G79130, AT2G13335, AT4G08120, NUP1,
AT2G02430, TOC34, AT3G26380, AT3G42794, AT2G12330, AT4G36590, SKS2, AFR, RS31a, AT2G06973, AT2G44820, AGG2, AT5G15640, AT4G08820, AT1G21945, AT2G41830, AT3G59800, AT3G30820, AT3G28940, PIP3, CSLC04, AT5G09445, RABH1e, AT5G10750, FDM1,
GLDP1, TRIP-1, PAE2, AT4G12050, GRP9, AT3G45730, AT2G41580, AT5G58280, AT5G22400, FBH1, AT3G42090, HIPP20, AT5G35780, AT5G35460, AT5G20100, AT5G18650, PSRP6, AT3G59640, PID2, PLDP2, AT2G02630, CYP78A5, EEL, AT5G31685, CHX18,
AT4G13530, AT2G02690, AT3G26760, SLAH1, AT1G61080, AT3G17830, AT3G42130, AT4G08072, AT2G28410, AT5G52280, AT3G44630, AT5G63180, AT2G29810, PRR1, sks7, AT3G52480, AT5G33405, TT7, SDG25, ARF9, MRPL11, AT1G02370, AT2G27770, GA3OX3, AT3G22723,
DBP1, AT5G29026, BRCA2B, AT3G58730, TLP9, AT1G55200, CCP2, AT4G31830, AT4G24025, AT5G40040, AT5G01050, AT3G43980, AT3G29634, AT3G15410, AT1G01490, AT3G23310, ERD7, AT3G63070, AT4G33420, AT1G20100, ABCG22, AT5G28927, AGL8, AT2G34380, YAB5,
AT2G07220, AT1G21380, AT1G51802, AT5G19720, AT1G75810, AT5G53775, FIB4, AT2G21860, AT5G37480, PUB19, CYP714A2, AT2G28390, AT4G17810, AT3G23510, AT5G67630, AT1G76954, AT1G34750, AT5G38212, AT-IE, AT3G20155, CRF8, AT5G08350, AT3G20800, AT1G01390, AT4G22485,
DCL2, AT2G13431, AT3G14320, AT4G29450, PUM19, AT5G24320, AT3G26872, AT2G28690, AT5G60980, TBL14, AT3G30685, AT5G28523, QWRF6, AT3G55890, AT4G03916, PIN7, LACS3, FANCM, AT3G53820, AT2G24830, AT5G14700, AtCDC48B, SADHU3-2, SCO3, AT2G29510,
BGLU2, AT1G80540, RIC4, AT4G13470, UDG4, AT1G07135, ENP, ESC, BGAL8, AT3G45095, AT2G16760, AT1G06330, UBC5, SCPL9, AT1G25390, PSK5, AT4G08868, AT5G28145, emb1441, AT3G16565, AT1G59885, AT2G18010, AT2G06420, AT2G14450, AT2G37220,
AT3G12020, AT4G10260, AT2G41890, EMB3012, AT4G22170, AT3G45720, AT1G21960, EP1, ER, BGLU46, ARAB-1, AT5G02930, AT1G48400, PAD4, AT5G26717, ATMND1, AT3G61690, AT5G20860, HB2, AT1G14010, CPK25, AT1G20300, AT2G40233, NAC073, CRTISO,
AT1G70720, AT5G03445, AT5G52800, AT1G09812, MYB90, AT3G50810, AT4G00580, EXPB1, AT1G73200, AT2G10405, AT2G10420, AT5G45240, AT4G26540, AT3G44150, CEP3, AER, NET1B, AT4G11390, AGP4, APC2, AT3G23080, AT1G07280, BASL, STN7, CLE11,
ALDH7B4, PUB22, AT1G48090, BOU, TLL1, AT1G37020, AT4G25030, AT5G28420, AT5G41550, AT2G18580, AT3G17845, AT3G52620, AT5G24760, AT3G58880, DAR6, AT2G15318, AT3G44390, TRM20, RD21A, HVA22F, sks17, RPL15, GSTU4, AT3G29170, AT2G22620,
ZCF125, AT5G59100, LYK3, CXE12, AT3G58770, AT3G33293, AT1G54410, PBB2, AT5G54661, SVL4, AT1G66080, AT5G01740, AT5G60050, SSL3, GAD3, AT3G22770, GATL5, AT2G43160, AT2G36600, RBP1, AT5G34849, ROPGEF9, AT4G09146, AT3G21710, SNAP33,
RPL9, AT3G62040, AT2G17036, AT5G51680, FHY3, AT5G47060, IAA18, AT1G62900, AT3G52490, AT5G16360, RABG3A, AT5G62770, AT1G20515, RMA2, AT5G43960, AT5G60080, DUF2, AT1G20800, AT5G16800, AT5G28500, APK2B, AT3G09440, AT1G28280, PREP2, AT2G48160,
AT3G11385, AT4G33930, AT5G41401, GAUT1, AT4G23610, AT3G09040, AT1G26720, AT3G13660, AT3G25720, AT3G49060, AT2G41250, CYP71B36, ARFA1B, bHLH121, AT1G36910, ASG4, AT4G23370, AT5G11090, FLC, AT1G37057, RCY1, CYP72C1, FUR1, MAKR1, AT1G42350,
AT2G03933, AT1G12050, AT3G01961, AT1G20690, AT2G22960, AT4G17245, CSLC12, PIP2;5, AT5G63410, AT1G04880, AT3G16800, SHH2, emb1138, AT3G04010, AT2G22145, AT3G50755, AT2G12385, MMT, AT5G58980, AT1G21350, RTFL6, AT5G51670, AT5G19120, TT16, bZIP23,
AT3G58400, AT4G07031, VPS26B, AT1G66850, NCED2, AT2G04470, AT3G28410, AT1G23940, IQD1, AT4G25580, AT1G11120, ZFN1, AT1G69100, SCL14, GRIK2, AT5G03110, AT2G12770, AT1G42385, HSP60, AT5G44060, AT5G19830, AT2G18770, AT3G43635, BIK1, FTIP1,
AT3G56540, AT3G26950, RR2, VTE5, AT5G39430, AT3G23870, AT1G10220, G-TMT, AT3G55540, AT1G38140, AT3G12900, AT1G47810, AT5G11500, AT2G11462, PIP2;8, AT1G55050, AT2G40310, TOPP4, PBS2, AT5G57580, AT2G46630, SNRK2.3, AT1G68710, AT2G42550, LTP12,
AT5G32410, ARI2, NF-YB3, AT4G03813, AGP20, AT1G53039, AT3G16650, AT1G55260, ABCI9, UMAMIT4, AT4G29035, LGT8, BGAL7, AT5G39520, AT2G46535, AT4G09940, AT1G35190, AT4G17080, AT3G54160, AT4G35820, AT1G19160, AT3G10120, NAP1;3, BGAL5, RLP56,
AT1G51750, AT2G17305, AT1G10585, AT5G10110, AT1G34030, UBL5, FLS3, AT2G42700, AT1G62520, TOPP2, AT1G14650, AL2, AT3G14880, AT5G47740, AT3G52710, AT3G28550, AT5G41835, AT1G29840, AT4G02160, AT3G07090, AT5G61890, PRK2A, EMB2761, BZO2H1, AT3G15980,
MRN1, AT5G60930, AT1G67148, AT2G02410, DA1, AT4G00305, AT5G51800, AT1G48010, AT4G14980, AT2G21080, NRPE5, AT4G18180, AtCaN2, GPAT1, THO5, CB5-D, AT3G17490, UBP23, AT2G02910, AT4G28005, AT2G14280, PAB2, AT4G09130, AT1G49200, ATE2F2,
AT2G46455, AT4G39760, AT2G13830, LOG5, CYP81D5, AT2G18876, AT1G66510, UVR3, AT4G11680, AT4G03260, AT5G64710, MEE13, LPD1, LCR57, HYD1, GLX2-5, SMZ, AT3G48185, AT3G29618, ATSAC1, AT4G14250, AT3G43250, HB53, AT1G29820, CF9,
LCR16, NTRA, AT2G12340, KIPK, AT2G19440, MLP31, AT5G61997, GLYI7, RAX2, AT2G29320, AT1G20132, AT4G09660, AT1G37113, AT3G47400, IP5PII, MGH3, CP1, CAND1, KUOX1, EXL4, AT1G22040, AT3G12260, HTR11, AT5G36080, AT4G13620,
AT2G46380, NAC077, AT3G63360, AT5G62780, AT1G77580, AT4G04601, Tic32-IVa, AT2G32785, AT1G52695, AT3G48770, WRKY25, AAP7, GAD4, AT1G66460, BETA-VPE, ZCF61, AT1G18610, emb1997, AT5G52901, AT5G38210, AT5G37017, AT1G24420, AT4G02005, AT1G53040, AT1G70030,
AT5G25475, ZIP7, AT2G18910, AT2G30940, KT2, HA11, BT1, FWA, AT1G49470, UBC35, OPT9, VHA-A2, AT5G46770, AT1G07030, bZIP2, AT2G01800, AT4G24805, AT4G37570, OZF2, TBL34, AT1G05710, TH9, AT1G77765, PME2, AT5G40960,
AT5G59390, 4CL3, MIR157a, AT2G05420, AT4G09965, BME3, AT1G58055, AT5G23180, AT2G32885, AT4G10060, AT5G36300, AT5G40310, AT4G03420, AT5G34866, AT3G04850, ABCB11, AT1G52560, AT5G14390, PRE1, PTL, AT1G66530, AT3G43280, AT5G38650, AT1G76940, AT1G50660,
MUR4, SIR, AT3G28040, AT5G19510, PIP1;4, AT5G41350, AT1G77095, AT1G10410, AT5G10980, SWEET4, OCT5, AT4G15240, AT5G65300, AT4G12980, E13L3, NEK6, TUB9, UBC20, GLU1, AT5G35860, AT5G46200, TBL22, SVL1, AT1G60120, UGT71B5,
AT1G22230, AT2G36350, ARR3, AT2G14690, SQE3, AT3G60450, AT3G50764, HIPP21, POP1, HCS1, AUF1, AT4G28380, AT5G03905, AT3G09160, ATCHX7, AT2G36650, MYB36, AT2G21190, AT5G64572, AT3G13990, AT1G68270, MYC3, AT4G18630, NIK3, AT1G44030,
AT3G62260, AT2G43150, CDC48B, AT3G07120, AT3G29680, AT1G68380, CYP81D11, NAC069, AT5G28700, ABCA11, AT3G29305, AT3G07500, AT3G03790, RIP1, CKX5, AT2G12320, AT1G04425, GATA13, AT3G29077, EBS3, AT5G63460, AT2G25185, AT1G72140, AT2G06660, AT3G08762,
AT2G36402, AT3G47021, AT2G04250, FAB1D, AT1G52540, DOF2, AT5G19640, GL3, AT1G30795, AT2G31141, AT5G32690, AT1G43120, AT1G67623, CHX10, AT2G46100, AT5G35760, AT1G43760, AT2G30220, AT2G21210, TGA6, ABCG4, AT5G50460, AT3G48600, AT4G05500, LCR50,
AT5G35111, AT1G43883, DIN9, AT5G48650, emb2742, ALE2, KTF1, AT5G44580, AT5G37875, AT3G25850, ALY3, AT4G19430, STY17, AT4G37432, AT4G33985, FLS6, SCPL11, DD18, AIP2, AT2G27229, MES15, SYD, MSL9, AT1G23050, AT3G43900,
AT3G32902, AT1G44085, AT3G44840, AT4G16745, RABA1g, BAM2, SOG1, AT1G77160, AT4G12432, AT1G62370, MLO4, AT1G68240, SPL10, AT1G22080, AT5G62140, ZAT, UNE1, ATK3, AT2G30060, CSLD6, AT3G06770, AT2G46810, AT5G23460, RPS2, LOG4,
GRF4, DEL2, MYB112, AT4G30990, YUC8, AT5G28465, CLE41, AT3G52520, ACA11, ATMYC1, AT3G33004, AT1G10890, XRN3, AT1G05910, AT3G59730, AT3G46960, PIP2A, AT3G43960, AT4G30320, AT4G07825, HB31, YSL3, AT3G02360, MEMB12, AT1G56400,
PAB5, BRS1, AT1G47970, AT1G71950, AT1G16870, AT2G04710, CYP716A1, SMG7, AT1G75530, AT-HSFB2B, AT2G16580, AT5G22920, AT3G57220, AT3G06330, PC-MYB1, AT4G07790, AT2G15830, AT5G06060, AT5G25265, iqd2, AT1G27620, AT3G04545, AT4G06556, EXPA6, PUR4,
SnRK1.3, AT5G29029, GGH3, AT1G20360, QUL1, AT4G02482, AT3G57250, AT1G67340, GSTU9, AT2G45720, NOI, AT1G54440, PRK4, SRF2, AT2G24761, AT4G35530, AT4G27660, AT5G52552, KOR2, AT4G29735, AT1G43675, CID8, RPN8A, AT1G53440, AT1G73950,
AT3G48240, LCR26, AT3G32130, AT3G07190, AT2G30020, BBC1, AT2G25800, IQD29, WIP4, AT3G21300, AT2G03931, AT4G16765, PYL6, AT1G36880, AT5G22760, AT4G04670, AT4G25610, AT2G05590, AT5G13880, AT2G28990, PUM12, BGAL12, AT5G38365, AT4G16550, EMB3123,
AT3G07310, AT1G60160, AT1G67530, AT2G27505, AT3G19370, AT5G53240, AT1G62150, CYP71B13, AT1G21480, ALL1, HB-8, PYD1, TED4, UGT73D1, NIA2, AT2G27480, AT3G43571, AT2G05560, AT5G26630, TBL42, AT3G49800, PHS2, TRFL3, AT3G18300, AT5G08390,
AT3G56590, AT1G20680, AT4G16640, AT2G14500, LCR85, TIM17-2, AT3G33205, AT2G31271, AT5G38690, RL3, AT2G25220, SFP2, PHI-1, RCAR1, AT1G34270, MBP2, EMB2296, AT5G59130, AT2G42320, AIF1, AT3G13250, AT1G35370, WVD2, AT2G37030, GATA15,
AT1G43150, AT4G12690, MAF5, AT4G34950, HLL, GGR, AT3G17800, UBC8, SNRK2.2, GAMMA-TIP, AT2G37200, AT5G24100, AT1G62981, AT5G51880, AT4G26710, AT1G36745, AT1G62050, AT5G23430, AT1G78865, AT1G80170, AT4G14622, MAC5C, AT1G12790, AT4G18720, AT5G33715,
PP2-A14, AT1G17665, AT5G28497, WRKY3, AT3G10460, AT3G57010, AT3G50925, CYP71B22, AT5G24870, ATMAK3, AT5G18400, VPS60.1, AT4G18905, AT3G27325, AT1G03040, AT1G50190, AT5G49680, PPOX, AT1G76140, YUC2, AT1G16770, AT1G48330, CYP707A3, AT5G04480, VDD,
ESP, AT2G41600, AT3G18050, AT5G65207, AT3G23370, AT2G30960, AT3G03855, AT5G27850, AT3G46300, AT5G63700, AT1G35513, AT5G03610, AT2G38590, AT1G53050, AT2G13115, bZIP70, AT5G47540, AT4G21310, GIL1, WRKY4, AT5G57730, MYB108, AT2G36950, PnsL3, AT1G12720,
AT2G06750, SKIP2, AT1G53023, AT5G52840, AT5G03795, BAM4, AT1G19340, AT5G47660, AT2G04060, AT3G21770, AT4G30250, HSPRO2, SCRL12, AT4G07524, AT1G68970, BKI1, AT3G45851, AT4G11560, AT2G46550, AT5G06810, NUDT11, AT4G16475, AT4G39675, AT4G08650, SRS3,
BSK2, AT1G12500, GNA1, SKU5, AGP2, AT4G34770, AT3G54760, TBL13, AT4G07770, MAB1, PRXQ, AT1G15370, LPLAT2, AT5G65040, AT5G35150, AT1G62766, SIB2, AT4G06636, AGO5, AT2G20380, AlaAT1, AT2G27650, ANN6, DUF9, AT4G13360,
AT3G43442, AT2G10020, AT3G28830, AT4G08275, CYCD4;2, TDR1, HSP17.4, AT1G35220, AT5G11370, GSTU16, ATK1, VGDH1, AT5G44570, AT4G16660, AT5G50970, CGLD27, AT1G09110, AT1G60110, AT4G01580, ALDH2B4, AT3G50130, AT5G44760, AT3G50050, IBS1, HB51,
AT4G32950, AT3G16070, AGL65, ACA10, NAC6, REV, AT5G47130, NAC088, AT1G52190, PROT1, AT5G34925, AT5G36090, AT5G57860, AT2G36200, AT2G22460, AT3G29639, ALA1, BGLU25, ABCC13, AT2G10537, DOGT1, AT4G17350, AT4G14661, AT5G65305, ACD2,
LBD35, AT2G02650, AT3G11880, PMEPCRF, SHS1, AT5G15700, scpl3, AT5G26150, CYP38, AT2G43760, AT3G23060, AT4G02655, LBD40, PYK10, AKN2, AT5G63340, XTH14, GlcNAc1pUT1, AT5G22550, AT1G22180, MLO8, AT4G35080, AT2G18750, BLH3, AT3G22136,
AT4G33160, AT1G69860, AT1G02650, OBP2, AT5G19100, AT5G40450, SYN4, AT3G14870, LNG2, AT5G44360, AT5G06730, PGP10, RPL34, AT5G09460, MYB115, LAC1, AT2G18938, AT3G15530, AT5G01970, EIR1, AT3G29796, AT5G33300, AT5G32450, AT1G05540, VIN3,
CO, PHYA, ADF10, AT1G51000, AGL42, AT5G51530, AT2G37950, ALDH3I1, IAMT1, AT1G27660, AOP2, AT5G49410, AT4G02030, AT5G19700, PGR3, AT4G29890, ARO1, AT4G01533, AT5G49960, AT5G46730, AT2G29020, DGL, AT3G21460, AT5G51795, AT4G36470,
SEU, AT1G04150, HSF4, PIP1C, AT4G16141, AT1G73630, AT3G54630, AT1G44120, AT3G17365, AT5G04680, AT5G44306, AT1G09550, AT3G43550, EYE, AT1G48670, PP2-A15, AT1G52710, AT4G21213, AT3G03940, GLR2.2, AIL7, AT3G61410, AT4G01740, PRR3, AGL39,
AT1G30250, SULTR1;2, U1A, GAF1, NPQ4, CLE43, AT2G30710, AT2G41020, AT4G07841, SK16, AT3G05640, AT4G17440, DAR7, AT3G53590, AT5G18590, AT2G03932, BGLU7, AT5G03090, AT3G09162, AT1G58007, AT3G44010, DGK4, AT3G23160, AT2G19160, AT1G63295,
AT5G55860, NCRK, AT5G37250, AT5G45973, AT5G46580, AT1G42420, GLX1, SNRK2.10, MCM3, AT5G42360, AT5G63710, PLP3a, AT3G52740, AT5G38080, HAP8, AT1G42525, RGXT3, AT5G41970, MAM1, AtPOT1a, GLN1;5, RPL10B, NRP1, AT5G60630, AT4G10507,
AT1G60300, AT1G67720, AT2G02440, bZIP16, AT2G42930, IQD19, AT4G37950, AT5G51790, CDS2, AT5G61330, RABA3, WRKY54, EME1A, AT5G43680, AT2G13547, SAMTL, AT3G02080, ALPHA-SNAP1, AT1G77830, GALS3, CYCA2;4, RMI1, AT3G30345, PYE, AT2G02490,
VLN2, AT4G07662, AT1G54890, GUT15, AT2G36916, VPS2.2, AT3G60245, RALFL33, AT4G09190, TAFII15, AT2G47820, AT5G66370, DEG15, STZ, AT1G62310, AT3G61700, CRY3, PS2, AT3G42940, AT1G36670, AT4G37510, AT2G35880, AT4G15975, AT1G61360, RBL4,
HIPP27, AT4G12060, BCP1, AT4G27980, AT3G21040, ABCG41, AT3G09385, IRX1, AT4G03816, ROD1, AT3G56570, AT4G02110, AT5G44730, AT5G59050, AT5G28664, SEX4, SYTB, AT2G33707, AT4G15990, AT3G19550, AT1G10652, AT5G08500, AT2G41450, CUL4, PME44,
AT3G32914, AT4G33590, WOX8, TMK1, AT5G23840, AT4G37220, AT4G19050, AT2G19610, CYP98A3, AT2G22690, AT2G34340, AGP26, MYB69, AT5G07810, AT4G12275, AT2G19360, AT5G67000, emb2726, HUA1, AT2G16680, AL4, AT4G14358, AT2G42190, NAC094, NAC057,
AT4G07932, AT5G08240, AT3G42796, WLIM2a, AT2G24110, AT4G11300, AT1G60070, AT1G70770, AT5G42265, MLO7, TPST, AT2G28590, DAZ1, AT1G19830, AT5G17000, GID1A, MYB97, AGL33, AT2G44600, DFB, AT2G22750, AT1G15350, AT5G24680, PAKRP1, DRIP2,
AT5G63135, AT5G22560, AT5G51740, AT2G05240, RDM1, MRL7, AT5G11970, FAR5, AT4G23870, AT3G17190, PMR5, AT5G46850, MIR167c, AT5G15790, AT1G22170, AT1G34530, AT5G37860, AT1G29670, AT2G43795, AT4G02090, AT3G26130, TIFY8, AT2G39560, AT5G26610, AT5G15270,
AT5G40140, GP ALPHA 1, AT3G48960, AT3G59510, AT4G05080, PHO2, SP1L5, KEA1, SDT, AT1G25300, AT5G11140, AT5G41120, MGL, AT1G29160, CHX24, AT3G48195, ARI6, AT1G76010, AT2G18490, RHA3A, AT1G47310, AAS, AT3G03960, AT1G75580, AT5G49690,
AT5G37730, AT5G51510, AT3G50376, AT2G32170, AT4G39040, AT2G35360, CYP96A1, NPR3, SAG101, ABCG38, AT4G17620, AT5G58680, AT2G20970, mtACP2, AT5G37795, AT2G06400, AT3G17550, AT5G24155, AT2G14860, XYL1, CSI1, AT3G42535, AT5G58410, LCR23, AT3G08820,
DEG2, AT5G23340, AT1G33450, PSBW, DCP5-L, PGA4, EPC1, AT4G10500, AT4G34790, AT3G54780, AT2G01023, D6PK, AT1G68552, FKBP13, GSTF6, AT1G33260, AT3G54500, AT5G28580, MENG, UGT71C3, AT3G54200, SLAH2, MKK7, ESE2, AT4G27890,
ATERDJ2B, AT4G25690, AT3G24700, AT4G01455, PP2-B7, AT1G29530, AT5G12085, AT4G40045, RR23, SPT, LOX5, AT5G50190, AT2G14247, AT1G76870, AT3G47490, MAN7, AT1G79740, AT3G48131, NTMC2T6.1, AT1G14630, ML2, AT1G11220, CHR40, AT2G05360, AT3G13000,
AT2G45126, ZIP1, AT2G42310, MIR405b, AT1G76460, AT2G41570, AT4G23040, AT1G52050, RLP37, AT1G42816, AT3G28715, AT3G30416, AT4G07967, AT4G35360, AT2G17540, AT5G47830, SK19, LAG13, AT1G27008, AT2G36320, AT1G13195, AT2G39950, AT5G57840, AT2G11235, AT1G49420,
AT2G15910, AT1G01630, AT3G04020, sks10, AT5G54720, AT4G09700, AT2G28280, AT4G22290, ICE1, HB-7, AT2G34835, AT5G39865, AT5G41740, AT5G10278, AT3G30733, AT1G77460, AT5G59210, AT5G60270, AT2G06875, AT3G62080, AT5G56200, AT3G27590, ACD32.1, SUT2, AT5G38895,
AT2G37520, BCAT7, AT5G36160, LACS1, AT4G07670, AT5G23700, AGP12, AT1G10300, AT1G33200, AT2G41910, GLR2.5, AT3G23760, AT3G42255, AT2G30300, EBP, AT5G52750, AT1G52155, AT2G47960, TFIIS, AT1G15860, AT2G38260, AT2G22482, PPC1, CYP724A1, AT1G18090,
AT4G06557, AT1G44191, AT3G58310, AT1G48730, NAKR3, AT4G26580, AT5G03345, RAT5, AT5G67200, PHYC, AT4G30180, IQD28, AT2G04510, AT2G34355, AT4G09875, THE1, DSEL, AT3G10880, AT4G00467, AT5G22720, ILR2, AT4G31115, AT5G26617, COBL11, AT3G28370,
AT3G56870, AT4G20350, AT5G30495, AT3G10680, AT2G11150, Tic20-IV, AT4G24231, AT1G21140, AT4G09880, NEK1, AT2G13300, POLGAMMA2, AT4G09432, AT3G22340, AT1G57650, AT1G67880, AT4G31030, ECT1, AT1G07710, ABA2, AT2G12500, EXPB3, AT2G20723, MIR831, EMB2752,
AT1G07220, AT5G64950, SBE2.2, AT3G26700, AT3G62120, AT2G03140, ARI12, AT3G60260, AT2G15800, AT4G31230, AT1G77405, AT1G48150, AT3G30400, AT4G12640, NSH4, AT4G12334, AT1G60995, AT3G51890, EX1, AT5G20610, ERF4, AT4G19200, APO1, AT3G55550, AT1G16760,
AT3G61820, AT1G64450, AT5G01010, AT1G22010, UMAMIT31, AT5G24318, AT3G23970, MYB33, MIR858a, AT4G16680, TOPP1, PP2-B4, AT5G23350, BBX15, AT3G16510, AT4G13600, ERD1, AT1G77932, AT3G54440, AT2G22320, SNAP29, AT5G32569, UGT72E2, AT5G11027, AT2G26455,
WNK2, AT4G36580, ACO1, UBC25, AT1G76600, AT1G58561, AT5G55750, AT2G32310, TGG2, AT3G13280, AT2G43320, NRPC2, AT1G49960, CMT1, AT1G52610, AT5G08430, NKS1, AT5G27930, RBOH F, JOSL, AT4G15720, AT2G20050, AT5G50040, AT1G44160, AT5G14860,
AT2G36220, AT1G55800, AT2G31050, MYB43, GHS1, AOC3, AT5G43745, COI1, VLN3, AT4G00840, AT3G03770, AT1G66345, AT5G40720, AGP5, RGLG2, MYB23, AT5G33270, HB-1, AT2G36724, TCP4, cICDH, AT4G21700, NOV, AT4G16444, AT5G05840,
AGL12, AT3G31360, STI, AT4G08091, AT4G23680, ZIP10, AT1G60670, AT3G31310, AT1G43270, RPT3, AT1G23460, AT4G10490, AT1G77992, PYL4, AT1G36927, AT5G41380, CYP71B7, UNE4, AT1G04360, RHL41, AT4G32378, CDSP32, ROC7, ABCG28, AT1G53285,
AT1G51230, HTB2, AT5G38155, AT5G19810, AT3G43833, AT3G54360, AT3G44605, AT1G69825, AT5G29635, AT3G10986, AT1G53120, CRF12, AT3G25510, GH9C3, AT5G05420, ROPGEF8, BAG2, AT4G37553, AT4G09950, TOC159, AT5G23380, AT1G37999, PUB26, AT2G21340, AT1G56500,
TT8, AT3G46700, AT4G23910, AT2G29010, AT1G29520, AT3G42251, AT2G14110, AT1G71420, EXL2, ASP4, AT4G08395, AT5G16200, ATCSLC08, AT1G14480, B160, AT3G49210, AT5G38540, PUP11, UBP27, EXP26, AT1G26550, AT2G33160, AT1G68220, AT2G20298, AT2G10605,
AT4G06536, LPA2, AT5G14210, ABCA4, AT1G15740, UBQ14, AT3G17400, AT5G05650, QWRF3, AT3G44830, AT4G14695, PUP18, AT4G18460, DUF6, AT3G25725, AT5G36226, AT2G03934, AT5G48460, HCF109, AT3G13370, AT3G29580, AT5G46900, AT5G27690, ENODL15, AT5G39480,
AGL90, AGD6, AT1G77670, AT4G06525, AT5G44170, AT2G16905, AT3G61610, GAE1, AGL86, AT3G51370, AT3G59440, AT3G45760, AT3G59150, AT3G13830, TEM1, AT4G37295, PLP9, AT2G24530, ARPC1A, PEN2, MKK3, ING1, GLU2, AT2G12650, AT4G11120
